Compound: FG 8205
Species: Homo sapiens
Database: Probes & Drugs

Targets (16):
- GABRQ (gamma-aminobutyric acid type A receptor subunit theta): biochemical pActivity 8.44
- GABRE (gamma-aminobutyric acid type A receptor subunit epsilon): biochemical pActivity 8.44
- GABRB1 (gamma-aminobutyric acid type A receptor subunit beta1): biochemical pActivity 8.44
- GABRA5 (gamma-aminobutyric acid type A receptor subunit alpha5): biochemical pActivity 8.19
- GABRB3 (gamma-aminobutyric acid type A receptor subunit beta3): biochemical pActivity 8.68
- GABRA1 (gamma-aminobutyric acid type A receptor subunit alpha1): biochemical pActivity 8.91
- GABRG1 (gamma-aminobutyric acid type A receptor subunit gamma1): biochemical pActivity 8.44
- GABRP (gamma-aminobutyric acid type A receptor subunit pi): biochemical pActivity 8.44
- GABRD (gamma-aminobutyric acid type A receptor subunit delta): biochemical pActivity 8.44
- GABRA2 (gamma-aminobutyric acid type A receptor subunit alpha2): biochemical pActivity 8.68
- GABRA3 (gamma-aminobutyric acid type A receptor subunit alpha3): biochemical pActivity 8.94
- GABRB2 (gamma-aminobutyric acid type A receptor subunit beta2): biochemical pActivity 8.44
- GABRG3 (gamma-aminobutyric acid type A receptor subunit gamma3): biochemical pActivity 8.44
- GABRG2 (gamma-aminobutyric acid type A receptor subunit gamma2): biochemical pActivity 8.68
- GABRA6 (gamma-aminobutyric acid type A receptor subunit alpha6): biochemical pActivity 8.44
- GABRA4 (gamma-aminobutyric acid type A receptor subunit alpha4): biochemical pActivity 8.44
